# Ataxia_Superpanel (part 2 of 2)

Organism: Homo sapiens
Source: PanelApp Australia gene panels (green: diagnostic grade; amber: borderline; red: low evidence)

Genes on the panel, continued:
- MVK: green, (biallelic; Mevalonic aciduria 610377) PMID:12563048 PMID:10401001
- NHLRC1: green, (biallelic; Progressive myoclonic epilepsy 2B, Lafora, 254780; Epilepsy, progressive myoclonic 2B (Lafora) 254780)
- NKX2-1: green, (both monoallelic and biallelic (but biallelic mutations cause a more severe disease form); Choreoathetosis, hypothyroidism, and neonatal respiratory distress 610978; Choreoathetosis, hypothyroidism and neonatal respiratory distress, 610978) PMID:10931427 PMID:27066577
- NKX6-2: green, (biallelic; Autosomal recessive spastic ataxia 8 with hypomyelinating leukodystrophy, 617560; Spastic ataxia 8, autosomal recessive, with hypomyelinating leukodystrophy 617)
- NOL3: red, (monoallelic; Myoclonus, familial cortical) PMID:22926851
- NOVA2: green, (monoallelic; Neurodevelopmental disorder with or without autistic features and/or structural brain abnormalities, OMIM #618859)
- NPC1: green, (biallelic; Niemann-Pick disease, type C1 MONDO:0009757; ataxia) PMID:10480349 PMID:17003072; (biallelic; Niemann-Pick disease type C1, 257220; Niemann-Pick disease types C1 and D (#257220)) PMID:10480349 PMID:17003072
- NPC2: green, (biallelic; Niemann-Pick disease type C2, 607625; Niemann-Pick disease type C2 (#607625))
- NPHP1: green, (biallelic; Joubert syndrome 4)
- NPTX1: green, (monoallelic; cerebellar ataxia MONDO#0000437, NPTX1-related) PMID:34788392 PMID:35288776
- NUBPL: green, (biallelic; Mitochondrial complex I deficiency, nuclear type 21, OMIM # 618242) PMID:23553477 PMID:32518176
- NUS1: green, (monoallelic; Epilepsy, myoclonus, ataxia and scoliosis; Mental retardation, autosomal dominant 55, with seizures, 617831) PMID:29100083
- OFD1: green, (biallelic; Joubert syndrome 10)
- OPA1: green, (both monoallelic and biallelic (but biallelic mutations cause a more severe disease form); Behr syndrome, 210000; Optic atrophy plus syndrome, 125250) PMID:30165240 PMID:28494813
- OPA3: green, (biallelic; 3-methylglutaconic aciduria, type III, 258501; Optic atrophy 3 with cataract, 165300)
- OPHN1: green, (x-linked; X-linked mental retardation with cerebellar hypoplasia and distinctive facial appearance, 300486; Mental retardation, X-linked, with cerebellar hypoplasia and d)
- PAX6: red, (biallelic; Aniridia, 106210; Aniridia, Cerebellar Ataxia, And Mental Retardation)
- PCDH12: red, (biallelic; cerebellar ataxia, dystonia, retinopathy, and dysmorphism) PMID:30459466
- PCNA: amber, (biallelic; hereditary ataxia MONDO:0100309)
- PCYT2: red, (biallelic; global developmental delay; regression) PMID:31637422
- PDE1B: green, (biallelic; Complex neurodevelopmental disorder with motor features, MONDO:0100516, PDE1B-related) PMID:40492975
- PDYN: green, (monoallelic; Spinocerebellar ataxia 23; Spinocerebellar ataxia 23, 610245)
- PEX16: green, (biallelic; Zellweger syndrome (614876); Peroxisome biogenesis disorder 8B (#614877)  infantile progressive ataxia and spastic paresis)
- PEX7: green, (biallelic; Peroxisome biogenesis disorder 9B, MIM# 614879) PMID:25851898; (biallelic; Refsum disease; Peroxisome biogenesis disorder 9B, MIM#614879)
- PHYH: green, (biallelic; Refsum disease, MIM#	266500)
- PIGS: green, (biallelic; Developmental and epileptic encephalopathy 95, OMIM # 618143) PMID:30269814 PMID:33410539
- PIK3R5: red, (biallelic; Ataxia-oculomotor apraxia 3, OMIM #615217)
- PITRM1: green, (biallelic; Spinocerebellar ataxia-30 (SCAR30), MIM#619405; intellectual disability) PMID:26697887 PMID:29764912
- PLA2G6: green, (biallelic; Autosomal recessive Parkinson disease 14, 612953; Parkinson disease 14 (#612953))
- PLD3: amber, (monoallelic; ?Spinocerebellar ataxia 46) PMID:30312375 PMID:30312384
- PMPCA: green, (biallelic; Spinocerebellar ataxia, autosomal recessive 2, MIM# 213200) PMID:25808372 PMID:26657514
- PMPCB: green, (biallelic; Multiple mitochondrial dysfunctions syndrome 6, 617954) PMID:29576218
- PNKD: green, (monoallelic; Paroxysmal nonkinesigenic dyskinesia 1, 118800)
- PNKP: green, (biallelic; Microcephaly, seizures and developmental delay, 613402; Ataxia-oculomotor apraxia 4, 616267) PMID:31436889 PMID:31707899
- PNPLA6: green, (biallelic; Autosomal recessive spastic paraplegia 39 (#612020), ataxia seen in some patients; Boucher-Neuhauser syndrome, 215470); (biallelic; Boucher-Neuhauser syndrome MIM#215470; Laurence-Moon syndrome MIM#245800)
- PNPT1: green, (monoallelic; Spinocerebellar ataxia 25, MIM#	608703) PMID:35411967 PMID:37935417
- POLG (DNA polymerase gamma, catalytic subunit): green, (biallelic; Mitochondrial DNA depletion syndrome 4A (Alpers type) MIM#203700; Mitochondrial DNA depletion syndrome 4B (MNGIE type) MIM#613662); (both monoallelic and biallelic; Mitochondrial recessive ataxia syndrome (includes SANDO and SCAE); Mitochondrial recessive ataxia syndrome, 607459)
- POLR3A: green, (biallelic; POLR3A-related disorder MONDO:0700276)
- POLR3B: green, (biallelic; Leukodystrophy, hypomyelinating, 8, with or without oligodontia and/or hypogonadotropic hypogonadism, MIM#614381) PMID:22036171 PMID:22036172
- POU4F1 (POU class 4 homeobox 1): green, (monoallelic; Ataxia; intention tremor) PMID:33783914 PMID:8876243
- PRDX3: green, (biallelic; Cerebellar ataxia MONDO:0000437, PRDX3-related) PMID:33889951
- PRICKLE1: red, (biallelic; Progressive myoclonic epilepsy 1B, 612437; Progressive Myoclonus Epilepsy with Ataxia) PMID:20301774
- PRKCG: green, (monoallelic; Spinocerebellar ataxia 14 MIM#605361) PMID:25217572 PMID:18577575 | amber, (monoallelic; Spinocerebellar ataxia 14, MIM# 605361) PMID:34292398
- PRNP: green, (monoallelic; Multiple allelic disorders reported; Huntington disease-like 1) PMID:2564168 PMID:34324063
- PRPS1: amber, (x-linked; Adult-onset progressive ataxia, congenital strabismus, infantile-onset hearing loss, retinal dystrophy) PMID:33898739 PMID:28967191
- PRRT2: green, (both monoallelic and biallelic; PRRT2-associated paroxysmal movement disorder MONDO:0100556) PMID:26598494 PMID:31193310; (monoallelic; PRRT2-associated paroxysmal movement disorder MONDO:0100556) PMID:26598494 PMID:31193310
- PTRH2: green, (biallelic; Infantile multi-system neurologic, endocrine, and pancreatic disease, 616263) PMID:25558065 PMID:25574476
- PUM1: green, (monoallelic; Spinocerebellar ataxia 47, 617931)
- RAB3A: green, (monoallelic; autosomal dominant cerebellar ataxia MONDO:0020380) PMID:40166812
- RARS2: red, (biallelic; Pontocerebellar hypoplasia, type 6, 611523; early onset cerebellar ataxia) PMID:31429931 PMID:17847012
- RFC1: green, (biallelic; Cerebellar ataxia, neuropathy, and vestibular areflexia syndrome MIM#614575) PMID:30926972 PMID:33103729
- RFXANK: amber, (biallelic; Progressive Ataxia and Neurologic Regression; MHC class II deficiency, complementation group B MIM#209920) PMID:23314770
- RNF170: green, (monoallelic; Ataxia, sensory, 1, autosomal dominant, MIM# 608984) PMID:32943585 PMID:21115467
- RNF216: green, (biallelic; Cerebellar ataxia and hypogonadotrophic hypogonadism; Cerebellar ataxia and hypogonadotropic hypogonadism, 212840); (biallelic; Cerebellar ataxia and hypogonadotropic hypogonadism MIM#212840)
- RNF220: green, (biallelic; Leukodystrophy, hypomyelinating, 23, with ataxia, deafness, liver dysfunction, and dilated cardiomyopathy, MIM# 619688; Leukodystrophy) PMID:33964137 PMID:10881263
- RORA: green, (monoallelic; Intellectual developmental disorder with or without epilepsy or cerebellar ataxia, 618060) PMID:29656859
- RPGRIP1L (RPGRIP1 like): green, (biallelic; Joubert syndrome 7, MIM#	611560)
- RUBCN: green, (biallelic; Spinocerebellar ataxia, autosomal recessive 15, MIM#615705) PMID:20826435 PMID:23728897
- SACS: green, (biallelic; Spastic ataxia, Charlevoix-Saguenay type; Charlevoix-Saguenay spastic ataxia, 270550); (biallelic; Spastic ataxia, Charlevoix-Saguenay type MIM#270550)
- SAMD9L (sterile alpha motif domain containing 9 like): green, (monoallelic; Spinocerebellar ataxia 49, MIM# 619806; Ataxia-pancytopaenia syndrome, MIM# 159550) PMID:35310830 PMID:33884299
- SAR1B (secretion associated Ras related GTPase 1B): red, (biallelic; Chylomicron retention disease, 246700)
- SCN1A (sodium voltage-gated channel alpha subunit 1): green, (monoallelic; Epileptic encephalopathy, early infantile, 6 (Dravet syndrome), MIM# 607208) PMID:27264139 PMID:27817982
- SCN2A: green, (monoallelic; Early infantile epileptic encephalopathy 11, MIM# 613721)
- SCN8A: green, (monoallelic; Epileptic encephalopathy 13, 614558; Cognitive impairment with or without cerebellar ataxia, 614306) PMID:31904124 PMID:31887642
- SCYL1: green, (biallelic; Spinocerebellar ataxia, autosomal recessive 21, 616719; Early-onset ataxia (<1 year) with recurrent episodes of liver failure, sensory-motor axonal neuropathy, ) PMID:29419818 PMID:17571074
- SDHA: amber, (monoallelic; Neurodegeneration with ataxia and late-onset optic atrophy, MIM# 619259) PMID:10976639 PMID:27683074
- SEPSECS: red, (biallelic; Pontocerebellar hypoplasia type 2D, 613811; cerebellar ataxia and cognitive impairment) PMID:29464431
- SETX: green, (biallelic; Autosomal recessive spinocerebellar ataxia type 1, 606002; ataxia with oculomotor apraxia type 2 (AOA2), juvenile amyotrophic lateral sclerosis (ALS4) and autos) PMID:14770181 PMID:20301333; (biallelic; Spinocerebellar ataxia, autosomal recessive, with axonal neuropathy 2 MIM#606002)
- SIDT2: amber, (biallelic; Lysosomal storage disease, MONDO:0002561, SIDT2-related)
- SIL1: green, (biallelic; Marinesco-Sjogren syndrome, 248800)
- SKOR2: green, (biallelic; Valence-Farazi cerebellar ataxia syndrome, MIM# 621386) PMID:40890458 PMID:29997391
- SLC13A3: green, (biallelic; Leukoencephalopathy, acute reversible, with increased urinary alpha-ketoglutarate (MIM# 618384))
- SLC17A5: green, (biallelic; Salla disease; Sialic acid storage disease, severe infantile type, MIM# 269920) PMID:26171070
- SLC1A3 (solute carrier family 1 member 3): green, (monoallelic; Episodic ataxia, type 6 MIM#612656); (monoallelic; Episodic ataxia, type 6 MIM#612656) PMID:16116111 PMID:23107647; (monoallelic; Episodic ataxia, type 6; Episodic ataxia type 6, 612656)
- SLC25A46: green, (biallelic; Hereditary motor and sensory neuropathy type VIB, MIM#616505; Pontocerebellar hypoplasia, type 1E, MIM# 619303) PMID:30178502 PMID:26168012
- SLC27A3: red, (biallelic; Inherited neurodegenerative disorder, MONDO:0024237, SLC27A3-related)
- SLC2A1: green, (both monoallelic and biallelic; dystonia 9; GLUT1 deficiency syndrome 2, 612126)
- SLC44A1: green, (biallelic; Childhood-onset neurodegeneration; progressive ataxia tremor cognitive decline dysphagia optic atrophy dysarthria) PMID:31855247
- SLC52A2: green, (biallelic; Bwon-Vialetto-Van Laere syndrome 2, 614707)
- SLC9A1 (solute carrier family 9 member A1): green, (biallelic; Lichtenstein-Knorr Syndrome, MIM#	616291) PMID:25205112 PMID:30018422
- SLC9A6: green, (x-linked; Mental retardation, X-linked syndromic, Christianson type, 300243)
- SNAP25: green, (monoallelic; ?Myasthenic syndrome, congenital, 18, 616330; cerebellar ataxia and seizures) PMID:29491473 PMID:25381298
- SNX14: green, (biallelic; Autosomal recessive spinocerebellar ataxia 20, 616354; Autosomal recessive spinocerebellar ataxia (#616354))
- SPG7: green, (biallelic; Spastic paraplegia 7 (#607259) complex forms of the disease. Actually associated with a range of phenotypes including adult-onset ataxia; Autosomal recessive sp)
- SPR: green, (both monoallelic and biallelic; Dopa-responsive dystonia due to sepiaterin reductase deficiency, 612716; Dystonia, dopa-responsive, due to sepiapterin reductase deficiency 612716)
- SPTAN1: green, (monoallelic; Spastic paraplegia 91, autosomal dominant, with or without cerebellar ataxia MONDO:0957813) PMID:36331550
- SPTBN2 (spectrin beta, non-erythrocytic 2): green, (both monoallelic and biallelic; Spinocerebellar ataxia 5, 600224; Spinocerebellar ataxia, autosomal recessive 14, 615386); (both monoallelic and biallelic; Spinocerebellar ataxia, autosomal recessive 14, MIM#	615386; Spinocerebellar ataxia 5, MIM#	600224) PMID:23236289 PMID:23838597
- SQSTM1: green, (biallelic; Neurodegeneration with ataxia, dystonia, and gaze palsy, childhood-onset, MIM# 617145) PMID:27545679
- SRD5A3 (steroid 5 alpha-reductase 3): green, (biallelic; Kahrizi syndrome, 612713; Congenital disorder of glycosylation, type Iq, 612379)
- STUB1: green, (biallelic; Spinocerebellar ataxia, autosomal recessive 16, MIM#	615768) PMID:25258038 PMID:24742043; (both monoallelic and biallelic; Spinocerebellar ataxia 48, MIM#618093) PMID:32337344 PMID:30381368
- SUFU: green, (monoallelic; congenital ocular motor apraxia (forme fruste of Joubert syndrome)) PMID:33024317
- SVBP: green, (biallelic; Neurodevelopmental disorder with ataxia, hypotonia, and microcephaly, 618569) PMID:31363758 PMID:30607023
- SYNE1: green, (biallelic; Spinocerebellar ataxia, autosomal recessive 8, MIM#	610743) PMID:23325900 PMID:27086870; (biallelic; Spinocerebellar ataxia, autosomal recessive 8; Cerebellar Ataxia)
- SYNGAP1: amber, (monoallelic; Autosomal dominant mental retardation 5, 612621) PMID:26989088
- SYT14: red, (biallelic; ?Spinocerebellarataxia,autosomalrecessive11,614229) PMID:21835308
- TBC1D23: green, (biallelic; Pontocerebellar hypoplasia type 11, 617695) PMID:28823707 PMID:28823706
- TBCE: green, (biallelic; Encephalopathy, progressive, with amyotrophy and optic atrophy, OMIM #617207)
- TCTN1: green, (biallelic; Joubert syndrome 13, MIM#	614173) PMID:31302911 PMID:28631893
- TCTN2: green, (biallelic; Joubert syndrome 24, MIM#	616654) PMID:25118024 PMID:21565611
- TCTN3: green, (biallelic; Joubert syndrome 18, MIM# 614815; Orofaciodigital syndrome IV, MIM# 258860) PMID:22883145 PMID:25118024
- TDP1 (tyrosyl-DNA phosphodiesterase 1): amber, (biallelic; Spinocerebellar ataxia, autosomal recessive, with axonal neuropathy 1 , MIM# 607250) PMID:31182267 PMID:12244316
- TDP2: green, (biallelic; Spinocerebellar ataxia, autosomal recessive 23) PMID:31410782 PMID:30109272
- TGM6: red, (monoallelic; Spinocerebellar ataxia 35, 613908; Spinocerebellar ataxia 35) PMID:25253745 PMID:21106500
- THG1L (tRNA-histidine guanylyltransferase 1 like): green, (biallelic; Cerebellar ataxia with developmental delay) PMID:27307223 PMID:30214071
- TINF2: green, (monoallelic; Autosomal dominant dyskeratosis congenita 3, 613990; Revesz syndrome, 268130) PMID:18252230 PMID:21477109
- TMEM106B: green, (monoallelic; Hypomyelinating leukodystrophy 16, 617964) PMID:29186371 PMID:29444210
- TMEM138: amber, (biallelic; Joubert syndrome 16, MIM#	614465)
- TMEM216: green, (biallelic; Joubert syndrome 2, MIM#	608091) PMID:20036350 PMID:20512146
- TMEM231: amber, (biallelic; Joubert syndrome 20, MIM# 614970; Meckel syndrome 11 615397)
- TMEM237: green, (biallelic; Joubert syndrome 14, MIM#	614424)
- TMEM240: green, (monoallelic; Spinocerebellar ataxia 21, 607454); (monoallelic; Spinocerebellar ataxia 21, MIM#	607454) PMID:25070513
- TMEM67: green, (biallelic; Joubert syndrome 6, MIM#	610688)
- TPP1: green, (biallelic; Autosomal recessive spinocerebellar ataxia 7, 609270; Neuronal ceroid lipofuscinosis, 204500)
- TPR: red, (biallelic; Intellectual developmental disorder, autosomal recessive 79, MIM# 620393) PMID:34494102
- TRIM32: red, (biallelic; Muscular dystrophy, limb-girdle, autosomal recessive 8, 254110; ?Bardet-Biedl syndrome 11, 615988)
- TRPC3: amber, (monoallelic) PMID:25477146 PMID:26112884
- TSEN2: red, (biallelic; Pontocerebellar hypoplasia type 2B, 612389)
- TSEN34: red, (biallelic; ?Pontocerebellar hypoplasia type 2C, 612390)
- TSEN54: red, (monoallelic; adult-onset cerebellar ataxia) PMID:24938831
- TSFM: green, (biallelic; Combined oxidative phosphorylation deficiency 3)
- TTBK2: green, (monoallelic; Spinocerebellar ataxia 11, 604432; Spinocerebellar ataxia 11)
- TTC19: green, (biallelic; Mitochondrial complex III deficiency nuclear type II, 615157; Mitochondrial complex III deficiency, nuclear type 2, 615157)
- TTC8: red, (biallelic; Bardet-Biedl syndrome 8, 615985)
- TTI1: green, (biallelic; Neurodevelopmental disorder with microcephaly and movement abnormalities, MIM# 620445) PMID:26539891 PMID:30315573
- TTPA: green, (biallelic; Ataxia with isolated vitamin E deficiency; Ataxia with Vitamin E Deficiency); (biallelic; Ataxia with isolated vitamin E deficiency, MIM#	277460)
- TUBA1A: red, (monoallelic; Lissencephaly 3, 611603) PMID:21403111
- TUBA4A: green, (monoallelic; Spastic ataxia 11, autosomal dominant, MIM# 621226) PMID:38884572 PMID:37418012
- TUBB2A: red, (monoallelic; ?progressive spastic ataxia syndrome resembling sacsinopathy; Complex cortical dysplasia with other brain malformations 5, 615763) PMID:29547997 PMID:32203252
- TUBB4A: green, (monoallelic; Leukodystrophy, hypomyelinating, 6, 612438; Dystonia 4, 128101, Hypomyelinating leukodystrophy 6, 612438)
- TWNK: green, (both monoallelic and biallelic; Mitochondrial DNA depletion syndrome 7, 271245; Ataxia Neuropathy Spectrum Disorders, Dominant)
- UBA5: amber, (biallelic; ?Autosomal recessive spinocerebellar ataxia 24, 617133; Early infantile epileptic encephalopathy 44, 617132) PMID:26872069 PMID:29902590
- UBR4: amber, (monoallelic; Episodic ataxia type 8) PMID:29062094 PMID:23982692; (monoallelic; ?Episodic ataxia; Episodic ataxia type 8, 616055) PMID:29062094 PMID:23982692
- UBTF: green, (monoallelic; Neurodegeneration, childhood-onset, with brain atrophy, MIM# 617672; MONDO:0044701) PMID:29300972
- UCHL1 (ubiquitin C-terminal hydrolase L1): green, (both monoallelic and biallelic; Spastic paraplegia 79, autosomal recessive, MIM#615491; Neurodegenerative disease, MONDO:0005559, UCHL1-related) PMID:28007905 PMID:23359680
- VAMP1: amber, (monoallelic; Autosomal dominant spastic ataxia 1, 108600; Spastic ataxia 1, autosomal dominant, 108600) PMID:22958904
- VLDLR: green, (biallelic; Cerebellar ataxia, mental retardation and dysequilibirum syndrome 1, 224050; Cerebellar hypoplasia and mental retardation with or without quadrupedal locomotion)
- VPS13D: green, (biallelic; Spinocerebellar ataxia, autosomal recessive 4, MIM#	607317) PMID:29604224 PMID:29518281; (biallelic; Spinocerebellar ataxia, autosomal recessive 4, 607317)
- VPS41: green, (biallelic; Spinocerebellar ataxia-29 (SCAR29), MIM#619389; Progressive neurodevelopmental disorder with ataxia, hypotonia, dystonia, intellectual disability and speech del) PMID:32808683 PMID:33764426
- VRK1: amber, (biallelic; Pontocerebellar hypoplasia type 1A, 607596) PMID:19646678 PMID:21937992
- VWA3B: red, (biallelic; ?Spinocerebellar ataxia, autosomal recessive 22) PMID:26157035
- WARS2: green, (biallelic; Parkinsonism-dystonia 3, childhood-onset, MIM# 619738; Neurodevelopmental disorder, mitochondrial, with abnormal movements and lactic acidosis, with or without ) PMID:29120065 PMID:31970218
- WDPCP (WD repeat containing planar cell polarity effector): red, (biallelic; ?Bardet-Biedl syndrome 15, 615992; ?Congenital heart defects, hamartomas of tongue, and polysyndactyly, 217085)
- WDR73: green, (biallelic; Galloway Mowat syndrome, when patients are ambulant ataxia is a recognisednfeature; Galloway-Mowat Syndrome 1, 251300)
- WDR81: green, (biallelic; Congenital hydrocephalus 3 with brain anomalies, 617967; Cerebellar ataxia, mental retardation, and dysequilibrium syndrome 2, 610185) PMID:21885617 PMID:28556411
- WFS1: green, (biallelic; Wolfram syndrome 1, 222300) PMID:25211237
- WWOX (WW domain containing oxidoreductase): green, (biallelic; Autosomal recessive spinocerebellar ataxia 12, 6143232; Early infantile epileptic encephalopathy 28, 616211)
- XRCC1 (X-ray repair cross complementing 1): green, (biallelic; ocular motor apraxia, axonal neuropathy, and progressive cerebellar ataxia; Autosomal recessive spinocerebellar ataxia 26, 617633) PMID:29472272 PMID:28002403; (biallelic; Spinocerebellar ataxia, autosomal recessive 26 MIM#617633) PMID:28002403 PMID:29472272
- ZFYVE26: amber, (biallelic; Autosomal recessive spastic paraplegia 15, 270700) PMID:24367272 PMID:18394578
- ZNF423: red, (biallelic; Nephronophthisis 14)
- ZNF592: red, (biallelic; Spinocerebellar ataxia, autosomal recessive 5; Galloway-Mowat Syndrome 1, 251300) PMID:20531441 PMID:26123727

Parent terms: is a Neurology and neurodevelopmental disorders
